Voltage-gated calcium channel alpha Cav1.2 (CACNA1C)
Therapeutic Target Database, successful target

Gene: CACNA1C
Synonyms: Voltage-gated calcium channel subunit alpha Cav1.2; Voltage-dependent L-type calcium channel subunit alpha-1C; Calcium channel, L type, alpha-1 polypeptide, isoform 1, cardiac muscle; CCHL1A1; CACNL1A1; CACN2; CACH2
Class: Voltage-gated ion channel
Function: Mediates influx of calcium ions into the cytoplasm, and thereby triggers calcium release from the sarcoplasm. Plays an important role in excitation-contraction coupling in the heart. Required for normal heart development and normal regulation of heart rhythm. Required for normal contraction of smooth muscle cells in blood vessels and in the intestine. Essential for normal blood pressure regulation via its role in the contraction of arterial smooth muscle cells. Long-lasting (L-type) calcium channels belong to the 'high-voltage activated' (HVA) group. Pore-forming, alpha-1C subunit of the voltage-gated calcium channel that gives rise to L-type calcium currents.

Drugs by highest clinical status
Approved: RAUWOLFIA SERPENTINA ROOT (inhibitor)
Phase 3: ARC029 (inhibitor)
Terminated: R-56865 (inhibitor); CGS-27830 (inhibitor); NIGULDIPINE (inhibitor); TH-9229 (modulator); SNAP-5089 (inhibitor)
Investigative: [3H](+)-cis-diltiazem (inhibitor (gating inhibitor)); MEBUDIPINE (inhibitor); FPL64176 (activator); CV-4093 (inhibitor); (-)-(R)-efonidipine (blocker (channel blocker)); SZ(+)-(S)-202-791 (activator); [3H](-)devapamil (inhibitor (gating inhibitor)); [3H](+)-isradipine (inhibitor (gating inhibitor)); (-)-(S)-BayK8644 (activator); CORYNANTHEINE (inhibitor); CPU-228 (modulator); PD-32577 (inhibitor)
